# peroxynitrite reductase activity

Organism: Homo sapiens
Source: Gene Ontology annotations
Aspect: molecular function
Evidence codes: IDA direct assay

Catalysis of the reaction: [protein]-dithiol + ONOO- = [protein]-disulfide + NO2- + H2O.

Genes annotated directly (1):
- PRDX5 (peroxiredoxin 5): enables, IDA PMID:15280035

Identifier: GO:0072541
Synonyms: peroxynitritase activity
Parent terms: is a peroxidase activity
